Organism: Mus musculus
Source: miEAA, miRWalk GO mature

microRNAs (5):
mmu-miR-17-5p mmu-miR-301b-3p mmu-miR-335-5p mmu-miR-26a-5p mmu-miR-34b-5p

microRNA set: GO0007090 regulation of s phase of mitotic cell cycle
